Disease: Underdeveloped nasal alae
Species: Homo sapiens
Database: DisGeNET, all sources
UMLS: C1834055
Class: Congenital Abnormality

Score 0.1 to 0.3 (79):
GJA1 ATP6V1B2 BCR CRKL CTNNB1 DYRK1A EDA EDN3 EDNRB EXT2 BPTF FGF3 FOXG1 FLNB HNRNPH2 HNRNPK KCNJ6 MECP2 MGP MITF MYH3 ORC4 PAX3 PCNT PIK3R1
PLEC MAPK1 PRPS1 SCN8A SOX10 SOX11 CDKL5 STXBP1 TAF6 TBX1 TRPS1 TWIST1 UBE2A ALX1 DGCR6 ESS2 NAA10 OFD1 TP63 NOG RECQL4 GABBR2 HDAC4 DGCR2 CWC27
SRCAP TXNL4A CLP1 NTNG1 GRIP1 SIN3A ANKRD11 GMNN PHF21A RIPK4 DGCR8 NSUN2 PPP2R3C CPAP ALX4 LMBR1 ALG9 FRAS1 ASXL3 MYO18B SCARF2 TWIST2 CKAP2L ESCO2 UBR1
NALCN NEXMIF FREM2 RNU4ATAC
